Organism: Homo sapiens
Source: Enrichr library DepMap CRISPR GeneDependency CellLines 2023
Set type: genes whose CRISPR knockout reduces the fitness of a cancer cell line
Resource: https://depmap.org/

Genes (584):
LTBP3 EAF1 JMJD6 BCL2L12 PTTG1 KLF3 ADAM32 TAF5L TUBB4B MYBPHL NEIL2 CNTF VDAC3 PHF12 RAF1 BEX2 CAND1 NDUFA2 DHX30 DPM2 LSM14A DDA1 TMEM179B FAF2 RPS2
RPL13A ABI1 TTC9C SLC71A1 SLC24A2 SLC3A2 SMURF2 FAM167A VCPIP1 ADH5 C1orf162 VTI1B RNF181 MIOS CTDNEP1 COX6B1 S100A14 SPRR1B CNOT11 LEMD2 TADA1 PTBP1 ZNF91 CNOT9 PARD6B
TRMT6 EFR3A ARHGEF7 SMS NDUFB4 LLPH CIART C1QBP VEZT SSX5 RPL21 TOMM7 MYBL2 ITGB1 MLLT3 ATMIN CYC1 METTL17 UGT2A3 EIF5B DVL1 LCE1B KEAP1 ZNF479 LDLR
TIPARP ABCD3 H3-4 MYNN LTAP1 HEXIM1 GZMA FUBP1 ARID1A CHTOP GPAT2 HID1 QRSL1 JUNB AKR1B15 FDFT1 TSACC FANCD2 RPIA SNRPD3 VPS53 DRG1 SLC4A7 NDUFA9 BNC2
GART TM2D2 CHCHD3 NPEPPS ANAPC7 ZNF273 NDUFAF2 POT1 TYRO3 SETDB1 RAC3 TARBP2 PACS1 SLC31A1 S100A5 FANCI H2BC26 NFKBIE SREBF1 HSBP1 MRPL19 PATJ KXD1 RHOA RFK
TCIM KRT8 BORCS5 DNAJA1 RBM4B CERS5 FOXM1 LMNA YPEL1 HSD17B10 NCOA4 CAD NME2 FZD5 MRPS17 DPM3 TDG SLC38A2 ATF7 AMY2A LYRM7 ATXN10 HUS1 JUN CAST
PIGH LETM2 TRMT10C KAT2A CA5A ID2 OSBPL2 ITGA3 E2F3 AP3M2 KAT6A CIMIP2A SUPT20H NCKAP1 H2AC21 INTS4 TRAF2 HMGN4 FAM168A DPY30 RRAGA DLST PAK2 RNF138 DNLZ
MTCH2 SPINT2 MACROH2A1 DEFB129 SLF2 PLA2G12A RPL35A MRPL50 IMMT STRIP1 FAM185A STAG1 STK11 VPS4B ZNF322 DOT1L MALL TTC7A RPL36A WDR73 RTN4IP1 NOA1 ICE2 ERBB2 CD300C
ATP5MC2 ZNF217 VPS26A HIGD1A LIN54 HJV PSMG1 SOWAHC FAM117A C2orf68 DNAJB6 SLC20A1 IFNK PC H3-3B NCOR1 EMSY CNTLN PDCL3 BRPF1 HSPA13 ACER2 FOCAD LENG1 NSMCE4A
SNRPA WASF2 SUMO2 CDC25B GCSH FAM222B NDE1 VOPP1 NASP ZNF486 LGALS9 LAGE3 GNPNAT1 ARF1 PRUNE1 CTNNB1 PCGF1 PARL MRPS27 PIGL RAB13 ADHFE1 SNX17 FAM25A ABHD17A
MRPL48 EIF1AY YWHAZ MRPS9 PRCC C1orf122 WDR59 TMEM50A KIF14 EQTN STAMBP MTMR9 FLII GJA3 GID4 NUP58 NDUFS3 GZMH ATP5MGL RECQL5 NDUFA13 C9orf72 CIT UQCC3 FAM171A2
HNRNPA1L2 SMARCD2 AARS2 PYURF TXNDC9 CEP131 CCDC22 EPOP PMM2 OLFML3 EMC2 RRAGC C5orf15 EXOC2 CD3G SREK1 EPS8L3 EDC4 ARHGAP11A RCN1 ST3GAL1 BAZ1B EGFR CERS2 PEF1
COQ10B DENND4C MTHFD1 TMEM230 COX6C METTL15 LCE2C TOX4 FBXL16 COQ3 RRN3 TRIM45 CCDC144A MYO15A GLRX5 PPP4R3A PIGY EMC4 IDH3A RICTOR MIX23 C17orf58 NAA30 RBM18 ADSS2
ARID4B MICOS10 HIGD2A PPIH WDR70 WDTC1 RABL2B C6orf89 SVBP POM121 TADA3 NDUFS1 ZFP91 WDR36 SP6 CEND1 ARID2 SAMD4B DTD2 TACC1 TMEM131 CIMAP3 CHTF8 APH1A SLC25A38
KCNK7 RALBP1 ENTREP3 TBC1D28 PIGU SRC SPTLC2 PLAT ZNF429 KCTD10 RFWD3 TOR2A KDM1B GFM1 NDUFB1 MPRIP POLR2M SNAP91 NDUFA8 SLC2A1 DMRTC2 MYG1 AK2 PTP4A2 ARPC2
KRTAP10-9 CHKA SPIC TUBB4A LYSMD1 MRPS7 TAF13 CCDC87 SELENOW HNRNPA1 MLX ADAT3 BOLA3 CTSB REM1 CFAP276 C19orf25 ZZZ3 MRPS35 HAPSTR1 EIF4H ZBTB7A MRPS6 ANKRD65 SOX9
OTUB1 CCNC LEMD3 SHOC2 SLC12A7 TBC1D10B GATA4 ENSA PCNP BRWD1 UMPS MRPS25 NDUFA5 DSTN RNF149 TAF6L GABPB2 CDK5RAP3 IGLON5 IRS2 TAF15 TFAP4 ACACA EIF5AL1 MLLT6
GAB2 TMBIM4 HTRA4 AHNAK COA5 RPL7L1 TBL1XR1 MAP3K2 TEAD1 SUOX COX4I1 SLC35G5 SPRING1 TRAF7 RDM1 JPT1 SULT1C4 CTC1 TRIP13 TRIM28 RELA RAB10 SDHAF2 KRTAP5-3 DOCK6
MCMBP EEF1A1 EPHA3 RPL23A POGZ PLEKHM1 RPL15 YAP1 MBTPS2 STAT5A MAP3K11 CMIP UQCRQ CEP290 SLTM SMG1 FAAP24 UBE2V1 NDUFS4 RCOR1 FOSL1 LIAS KRTAP5-1 TADA2B TRMT9B
ELMOD3 LCE1F C9orf78 C3orf38 GABARAP KRTAP9-6 LRRC1 THRSP ENO1 MAPK1 SLC22A15 AP3M1 LSM12 PPP2R5C CLK2 PLPP5 EDF1 ACVR2A SPAG5 MEN1 BLK UQCRB MDM2 MED24 KMT2A
CRLF3 THAP6 OSBPL9 TSGA10IP NSMCE2 ZNF285 POLR3G MUC20 TDP2 MAP1LC3A CSNK1D BOD1L1 RPS10 PIGC BRMS1 NPM1 SIGLEC11 AHCYL1 SINHCAF HEMK2 RAB6A SMARCA4 CDK6 ZMYND8 SERINC4
FCGR1A KDF1 ABRAXAS1 CPAMD8 RCOR2 STN1 PABIR1 MED16 BCAR3 RPL6 FERMT3 CACYBP TNFRSF13B BIRC2 LIMD2 TEX46 G3BP2 NDUFA6 PIN4 ARHGAP29 YIPF3 VEZF1 RPSA ITGB5 ZNF689
GDF5 UBA5 PCNX3 EXOC8 CPOX WDR45 TTC19 PTCD1 NFE2L3 TNPO1 PDZK1 KAT7 LAMTOR4 CD151 DUXA GRAP TEN1 SLC25A44 SLC25A5 MARK2 GGNBP2 MED25 ZMAT4 SSBP3 PPP3CB
NDUFAF3 ARHGEF5 ADAM2 TAPBP PIAS1 KRAS RPRD2 LST1 ARMC10

Set: HUP-T4
